Gene set: TG(15:0/18:3(9Z,12Z,15Z)/24:0)
Species: Homo sapiens
Database: Harmonizome dataset HMDB Metabolites of Enzymes
Link: http://www.hmdb.ca/metabolites/HMDB43632
Set type: metabolite
Association: protein-metabolite associations by manual literature curation
Measurement: association by literature curation

Genes (34):
APOA1, APOA4, APOA5, APOB, APOC3, APOE, CD36, CEL, CES1, CETP, CPT1A, CPT1B, CPT2, DGAT1, DGAT2, LIPA, LIPC, LIPE, LIPF, LIPG, LPL, MGLL, MOGAT1, MOGAT2, MOGAT3,
MTTP, P4HB, PLB1, PNLIP, PNLIPRP1, PNLIPRP2, PNPLA3, PNPLA4, SLC27A1
